Gene set: Aplasia/Hypoplasia of the abdominal wall musculature
Species: Homo sapiens
Database: Enrichr library DisGeNET
Set type: genes associated with a disease
Resource: https://www.disgenet.org

Genes (22):
- A2ML1 (alpha-2-macroglobulin like 1)
- ACTG2 (actin gamma 2, smooth muscle)
- ATP7A (ATPase copper transporting alpha)
- BRAF (B-Raf proto-oncogene, serine/threonine kinase)
- CANT1 (calcium activated nucleotidase 1)
- CHRNG (cholinergic receptor nicotinic gamma subunit)
- FLNB (filamin B)
- GPC3 (glypican 3)
- GPC4 (glypican 4)
- KAT6B (lysine acetyltransferase 6B)
- KRAS (KRas proto-oncogene, GTPase)
- LZTR1 (leucine zipper like post translational regulator 1)
- MCOLN1 (mucolipin TRP cation channel 1)
- NRAS (NRAS proto-oncogene, GTPase)
- PTPN11 (protein tyrosine phosphatase non-receptor type 11)
- RAF1 (Raf-1 proto-oncogene, serine/threonine kinase)
- RASA2 (RAS p21 protein activator 2)
- RIT1 (Ras like without CAAX 1)
- RRAS (RAS related)
- SOS1 (SOS Ras/Rac guanine nucleotide exchange factor 1)
- SOS2 (SOS Ras/Rho guanine nucleotide exchange factor 2)
- XYLT1 (xylosyltransferase 1)
